Organism: Homo sapiens
Source: Harmonizome dataset HMDB Metabolites of Enzymes
Set type: metabolite
Association: protein-metabolite associations by manual literature curation
Measurement: association by literature curation

Genes (13):
NT5C, NT5C1B, ADA2, NT5C3A, ADA, NT5M, XDH, NT5E, NT5C1A, ADAT1, SLC29A4, PNP, NT5C2

Gene list: Inosine
A purine nucleoside in which hypoxanthine is attached to ribofuranose via a beta-N(9)-glycosidic bond. (Chemical Entities of Biological Interest Ontology, CHEBI_17596)
Link: http://www.hmdb.ca/metabolites/HMDB00195
